Set: Diagnostic Techniques, Cardiovascular
Species: Homo sapiens
Database: Enrichr library PhenGenI Association 2021
Set type: genes mapped to variants associated with a trait
Resource: https://www.ncbi.nlm.nih.gov/gap/phegeni

Genes (19):
PDE4B, MIR4268, RPL5P17, TMEM232, KCNB2, AKIRIN2, SLIT2, NCAM1, STN1, EPHA4, RAI14, BRINP3, RBBP4P6, C1QTNF3, CD36, GRID1, WWOX, SLC35F1, SPACA1
